Organism: Macaca mulatta
Source: Gene Ontology annotations
Aspect: biological process
Evidence codes: IBA biological aspect of ancestor; IEA electronic annotation

Genes annotated directly (1):
- B4GALNT1 (beta-1,4-N-acetyl-galactosaminyltransferase 1): involved in, IEA; IBA

Genes annotated directly: involved in, IEA (10):
- A0A5F8A7H3
- B3GALT4 (beta-1,3-galactosyltransferase 4)
- B4GALT5 (beta-1,4-galactosyltransferase 5)
- B4GALT6 (beta-1,4-galactosyltransferase 6)
- ST3GAL1 (ST3 beta-galactoside alpha-2,3-sialyltransferase 1)
- ST3GAL2 (ST3 beta-galactoside alpha-2,3-sialyltransferase 2)
- ST3GAL3 (ST3 beta-galactoside alpha-2,3-sialyltransferase 3)
- ST8SIA2 (ST8 alpha-N-acetyl-neuraminide alpha-2,8-sialyltransferase 2)
- ST8SIA3 (ST8 alpha-N-acetyl-neuraminide alpha-2,8-sialyltransferase 3)
- ST8SIA4 (ST8 alpha-N-acetyl-neuraminide alpha-2,8-sialyltransferase 4)

Genes annotated directly: involved in, IBA (4):
- ST6GALNAC5 (ST6 N-acetylgalactosaminide alpha-2,6-sialyltransferase 5)
- ST6GALNAC6 (ST6 N-acetylgalactosaminide alpha-2,6-sialyltransferase 6)
- ST6GALNAC4 (ST6 N-acetylgalactosaminide alpha-2,6-sialyltransferase 4)
- ST6GALNAC3 (ST6 N-acetylgalactosaminide alpha-2,6-sialyltransferase 3)

GO term: ganglioside biosynthetic process
The chemical reactions and pathways resulting in the formation of gangliosides that begins with the synthesis of a tetrasaccharide core Gal-beta-1,3-GalNAc-beta-1,4-Gal-beta-1,4-Glc-ceramide. This core can be further elongated with the sequential addition of various carbohydrate units including the addition of one or more sialic acid residues.
Identifier: GO:0001574
Synonyms: ganglio-series glycosphingolipid biosynthesis; ganglioside anabolism; ganglioside biosynthesis; ganglioside formation; ganglioside synthesis
Parent terms: is a ganglioside metabolic process; is a glycosphingolipid biosynthetic process; is a ceramide biosynthetic process
